MP_ABNORMAL_MYOCARDIAL_TRABECULAE_MORPHOLOGY
Mus musculus, MSigDB 2026.2.Mm, Mammalian Phenotype Ontology

any structural anomaly of the supporting bundles of muscular fibers lining the walls of the heart

Exact source: MP:0002189

Members (142):
3425401B19Rik Abl1 Acvrl1 Adam17 Adgrg6 Adm Akap13 Aldh1a2 Angpt1 Ankrd17 Arid1a Baz1b Bmp10 Btaf1 Calr Casp8 Cav3 Cflar Chd4 Csde1 Csnk2a1 Ctcf Dll4 Dmd Dnah11
Efnb2 Egln1 Ep300 Ephb4 Erbb2 Erbb3 Erbb4 Fadd Fes Fgf16 Fgfr2 Fhod3 Fkbp1a Foxh1 Foxo1 Gata4 Gata5 Gja1 Gjc1 Grk2 Gys1 Hand1 Hand2 Has2 Hdac2
Hhex Hic2 Hif1a Hspb7 Htr2b Itgav Jarid2 Jmjd6 Jup Kdm6a Lats2 Lemd2 Map2k5 Map3k3 Map3k7 Mapk14 Mapk7 Mecom Med1 Med24 Mef2c Megf8 Men1 Mest Mospd3
Mycn Myh10 Myl7 Naca Ncoa6 Nfat5 Nkx2-5 Nodal Notch1 Notch2 Nprl3 Nr2f2 Nrg1 Ntf3 Ovol2 Pdcd10 Pdlim3 Pdpn Pkd1 Pkp2 Por Pparg Ptprb Ptprj Rap1gds1
Rb1cc1 Rbm24 Rbp4 Rbpj Rbpms Rxra Ryr2 Scn5a Setd5 Sh3pxd2b Shc1 Slc39a8 Slc8a1 Slit3 Smad7 Smarcd3 Smyd1 Sos1 Sptbn1 Srsf5 Tab1 Tead1 Tek Tgfb2 Tgfbr3
Thap11 Tmem100 Tmod1 Trim37 Ttn Txnrd2 Ube4b Ubp1 Vegfa Wasf2 Wdfy3 Wnk1 Xbp1 Xirp1 Xirp2 Ywhae Zfp36l1
